GO term: maturation of 5.8S rRNA from tricistronic rRNA transcript (SSU-rRNA, 5.8S rRNA, LSU-rRNA)
Species: Arabidopsis thaliana
Database: Gene Ontology annotations
Description: Any process involved in the maturation of an rRNA molecule originally produced as part of a tricistronic rRNA transcript that contained the Small SubUnit (SSU) rRNA, the 5.8S rRNA, and the Large SubUnit (LSU) rRNA, in that order, from 5' to 3' along the primary transcript.
Identifier: GO:0000466
Parent terms: is a maturation of 5.8S rRNA
Child terms with annotated genes: endonucleolytic cleavage in ITS1 to separate SSU-rRNA from 5.8S rRNA and LSU-rRNA from tricistronic rRNA transcript (SSU-rRNA, 5.8S rRNA, LSU-rRNA) (11); cleavage in ITS2 between 5.8S rRNA and LSU-rRNA of tricistronic rRNA transcript (SSU-rRNA, 5.8S rRNA, LSU-rRNA) (4); exonucleolytic trimming to generate mature 3'-end of 5.8S rRNA from tricistronic rRNA transcript (SSU-rRNA, 5.8S rRNA, LSU-rRNA) (8)
Aspect: biological process
Evidence codes: IBA biological aspect of ancestor; IEA electronic annotation

Genes annotated directly (3):
- AT2G40360 (Transducin/WD40 repeat-like superfamily protein): involved in, IEA
- AT5G14520 (pescadillo-like protein): involved in, IEA
- AT5G15550 (Transducin/WD40 repeat-like superfamily protein): involved in, IEA

Genes annotated directly: involved in, IBA (6):
AT1G72270, AT4G25730, AT5G06360, AT5G48240, EMB2788, MEE49

Further genes annotated to more specific terms (23):
AT3G16080, CER7, AT5G35910, AT1G54440, AT5G27700, AT3G53890, RRP4, EMB2271, PUM23, YAO, AT2G46230, POP1, AT1G26530, AT3G24080, AT5G11010, AT3G15140, AT1G60080, AT1G52300, AT2G32415, AT2G37990, AT5G22100, AT1G15250, RRP45a
